Set: sell
Species: Homo sapiens
Database: Harmonizome dataset GeneRIF Biological Term Annotations
Description: selectin L. This gene encodes a cell surface adhesion molecule that belongs to a family of adhesion/homing receptors. The encoded protein contains a C-type lectin-like domain, a calcium-binding epidermal growth factor-like domain, and two short complement-like repeats. The gene product is required for binding and subsequent rolling of leucocytes on endothelial cells, facilitating their migration into secondary lymphoid organs and inflammation sites. Single-nucleotide polymorphisms in this gene have been associated with various diseases including immunoglobulin A nephropathy. Alternatively spliced transcript variants have been found for this gene. [provided by RefSeq, Oct 2009] (NCBI Entrez Gene Database, 6402)
Set type: biological term
Association: gene-biological term associations from literature-supported statements describing functions of genes
Measurement: association by literature curation

Genes (3):
SELE, SELL, SELP
